# Regulation Of Neurotransmitter Receptor Localization To Postsynaptic Specialization Membrane (GO:0098696) BP

Organism: Homo sapiens
Source: Enrichr library SynGO 2024
Set type: genes with a curated synaptic location or function
Resource: https://www.syngoportal.org/

Genes (32):
MAP2K1, VPS26B, NBEA, EXOC4, TNIK, HRAS, GHSR, PAK2, OGT, NETO2, RAP1A, GABARAP, RAPGEF4, GPC4, GSK3B, CACNA2D2, EPB41L3, CAMK2A, OLFM1, TMEM108, PRKCZ, IQSEC2, PAK3, KIF2C, MAGI2,
GPC6, TRAF6, CYLD, PAK1, DAG1, KALRN, ADAM10
